Organism: Mus musculus
Source: Alliance of Genome Resources disease annotations
Evidence codes: IEA electronic annotation; TAS traceable author statement

Associated genes (4):
- Kdm5d (lysine demethylase 5D): implicated via orthology, IEA based on Kdm5 (Dme)
- Kdm5a (lysine demethylase 5A): implicated via orthology, IEA based on Kdm5 (Dme)
- Kdm5b (lysine demethylase 5B): implicated via orthology, IEA based on Kdm5 (Dme)
- Kdm5c (lysine demethylase 5C): implicated, TAS (Kdm5c<tm1.2Yshi>) PMID:26804915 | implicated via orthology, IEA based on KDM5C (Hsa), Kdm5 (Dme)

Disease: syndromic X-linked intellectual disability Claes-Jensen type
A syndromic X-linked intellectual disability characterized by severe intellectual deficit associated with variable clinical manifestations including spasticity, cryptorchidism, maxillary hypoplasia, alopecia areata, epilepsy, short stature, impaired speech and behavioral problems that has material basis in mutation in the KDM5C gene on chromosome Xp11.
Identifier: DOID:0060809
Synonyms: KDM5C-related condition; KDM5C-related disorder; MRXS16; MRXSCJ; MRXSJ; syndromic X-linked intellectual developmental disorder 16
Parent terms: is a syndromic X-linked intellectual disability; is a X-linked recessive disease
